microRNA set: antigen processing and presentation of endogenous peptide antigen via MHC class I via ER pathway TAP-dependent
Species: Mus musculus
Database: miEAA, miRPathDB GO Biological process mature

microRNAs (1):
mmu-miR-3058-5p
